GO term: negative regulation of adenylate cyclase-activating adrenergic receptor signaling pathway
Species: Danio rerio
Database: Gene Ontology annotations
Description: Any process that stops, prevents, or reduces the frequency, rate or extent of an adenylate cyclase-activating adrenergic receptor protein signaling pathway activity. An adrenergic receptor signaling pathway is the series of molecular signals generated as a consequence of an adrenergic receptor binding to one of its physiological ligands.
Identifier: GO:0071878
Synonyms: negative regulation of adrenergic receptor signaling pathway; negative regulation of adrenergic receptor signalling pathway
Parent terms: is a negative regulation of adenylate cyclase-activating G protein-coupled receptor signaling pathway
Regulates: negatively regulates adenylate cyclase-activating adrenergic receptor signaling pathway
Aspect: biological process
Evidence codes: IBA biological aspect of ancestor; IMP mutant phenotype

Genes annotated directly (2):
- crtc3 (CREB regulated transcription coactivator 3): involved in, IBA
- npy (neuropeptide Y): acts upstream of or within, IMP PMID:29225025
